# deoxyribodipyrimidine photo-lyase activity

Organism: Aspergillus nidulans FGSC A4
Source: Gene Ontology annotations
Aspect: molecular function
Evidence codes: IBA biological aspect of ancestor; IGI genetic interaction

Catalysis of the reaction: cyclobutadipyrimidine (in DNA) = 2 pyrimidine residues (in DNA). This reaction represents the reactivation of irradiated DNA by light.

Genes annotated directly (1):
- ANIA_00387 (deoxyribodipyrimidine photo-lyase PHR1): enables, IGI with EMBL:K01299 PMID:18495868; IBA

Identifier: GO:0003904
Synonyms: CPD photolyase activity; deoxyribodipyrimidine photolyase activity
Parent terms: is a DNA photolyase activity
